CTD Gene-Disease Associations
Organism: Homo sapiens
Source: Harmonizome
Disease-gene interactions from manually curated literature

## Sarcoma, Experimental
Genes: EPO, CYP1A1, CYP1A2, POR

## Orthostatic Hypotensive Disorder, Streeten Type
Genes: OHDS

## NEPHROTIC SYNDROME, TYPE 4
Genes: WT1

## Alveolitis, Extrinsic Allergic
Genes: SOD2

## Spinocerebellar ataxia, X-linked, 4
Genes: SCAX4

## Ehlers-Danlos Syndrome, Type VIII
Genes: C1R

## Autoimmune Lymphoproliferative Syndrome, Type IIA
Genes: CASP10

## Melanoma, Amelanotic
Genes: IFNB1, MGMT, TAP1

## Albright's hereditary osteodystrophy
An osteochondrodysplasia that has_material_basis_in lack of responsiveness to parathyroid hormone which results_in shortening and widening of long bones of the located_in hand or located_in foot along with short stature, obesity, and rounded face. (Human Disease Ontology, DOID_0080053)
Genes: GNAS

## Speech-Sound Disorder
Genes: SSD

## dowling-degos disease
A pigmentation disease characterized by a reticulate pattern of abnormally dark skin coloring, particularly in the body's folds and creases. (Human Disease Ontology, DOID_0060256)
Genes: KRT5

## Major Affective Disorder 9
Genes: MAFD9

## CHOANAL ATRESIA AND LYMPHEDEMA
Genes: PTPN14

## Minicore Myopathy with External Ophthalmoplegia
Genes: RYR1

## Major Affective Disorder 6
Genes: MAFD6

## Sciatic Neuropathy
PRISM. (Human Disease Ontology, DOID_11446)
Genes: RARA, RARB, RXRA, CALCA

## Methemoglobinemia Type IV
Genes: CYB5A

## Optic atrophy 6
Genes: OPA6

## Lactose Intolerance, Adult Type
Genes: LCT, MCM6

## Muscular Dystrophy, Limb-Girdle, Type 2J
Genes: TTN

## Cerebellar Ataxia, Cayman Type
Genes: ATCAY

## Dissociative Disorders
Genes: SLC22A2, FOS

## Muscular Dystrophies, Limb-Girdle
Genes: LMNA, CAV3, DNAJB6

## Hyperexplexia hereditary
Genes: GLRB, GLRA1, SLC6A5, GPHN

## 46,Xy Gonadal Dysgenesis, Partial, With Minifascicular Neuropathy
Genes: DHH

## Cone-Rod Dystrophy 13
Genes: RPGRIP1

## Keratitis, hereditary
Genes: PAX6

## Cerebrovascular Trauma
Genes: PHACTR1

## Brody myopathy
OMIM mapping confirmed by DO. [SN]. (Human Disease Ontology, DOID_0050692)
Genes: ATP2A1

## Dermatitis, Atopic, 5
Genes: ATOD5

